# Human adenovirus 36 IVa2

Organism: Homo sapiens
Source: Enrichr library Virus-Host PPI P-HIPSTer 2020
Set type: human proteins that interact, or are predicted to interact, with a virus or viral protein
Resource: http://phipster.org/

Genes (43):
- B2M (beta-2-microglobulin)
- TAP2 (transporter 2, ATP binding cassette subfamily B member)
- CFTR (CF transmembrane conductance regulator)
- FN1 (fibronectin 1)
- TK1 (thymidine kinase 1)
- MSN (moesin)
- ATM (ATM serine/threonine kinase)
- RAD23B (RAD23 nucleotide excision repair protein B)
- DHX15 (DEAH-box helicase 15)
- SRC (SRC proto-oncogene, non-receptor tyrosine kinase)
- ABCA3 (ATP binding cassette subfamily A member 3)
- ABCC6 (ATP binding cassette subfamily C member 6)
- ABCF2 (ATP binding cassette subfamily F member 2)
- GSK3B (glycogen synthase kinase 3 beta)
- VCP (valosin containing protein)
- TERF2 (telomeric repeat binding factor 2)
- UBD (ubiquitin like modifier D)
- ESR1 (estrogen receptor 1)
- GRB2 (growth factor receptor bound protein 2)
- ABCA10 (ATP binding cassette subfamily A member 10)
- STAT1 (signal transducer and activator of transcription 1)
- ABCA9 (ATP binding cassette subfamily A member 9)
- ABCA6 (ATP binding cassette subfamily A member 6)
- BRCA1 (BRCA1 DNA repair associated)
- UBC (ubiquitin C)
- ABCA5 (ATP binding cassette subfamily A member 5)
- ABCA1 (ATP binding cassette subfamily A member 1)
- ABCC11 (ATP binding cassette subfamily C member 11)
- ABCC1 (ATP binding cassette subfamily C member 1 (ABCC1 blood group))
- SUMO2 (small ubiquitin like modifier 2)
- TAP1 (transporter 1, ATP binding cassette subfamily B member)
- CSNK2A1 (casein kinase 2 alpha 1)
- ABCC9 (ATP binding cassette subfamily C member 9)
- ABCA2 (ATP binding cassette subfamily A member 2)
- ABCG8 (ATP binding cassette subfamily G member 8)
- ABCA7 (ATP binding cassette subfamily A member 7)
- ABCG4 (ATP binding cassette subfamily G member 4)
- EZR (ezrin)
- ABCE1 (ATP binding cassette subfamily E member 1)
- STAT3 (signal transducer and activator of transcription 3)
- ABCG2 (ATP binding cassette subfamily G member 2 (JR blood group))
- ABCA8 (ATP binding cassette subfamily A member 8)
- ABCC3 (ATP binding cassette subfamily C member 3)
